Phenotype: short oviduct
Species: Mus musculus
Database: Mouse Genome Informatics, Mammalian Phenotype annotations of single-gene genotypes
Description: length reduction or truncation of the tube through which the ova pass from the ovary to the uterus
Identifier: MP:0009071
Synonyms: short fallopian tubes; short salpinges; short salpinx; short salpinx uterina; short tuba fallopiana; short tuba fallopii
Parent terms: is a small oviduct

Genes whose perturbation gives this phenotype (2):
- Foxc1 (forkhead box C1): Foxc1<tm1Blh>/Foxc1<tm1Blh> PMID:16412416
- Wnt7a (WNT family member 7A): Wnt7a<tm1Amc>/Wnt7a<tm1Amc> PMID:9790192
